# regulation of cellular response to drug

Organism: Candida albicans SC5314
Source: Gene Ontology annotations
Aspect: biological process
Evidence codes: IDA direct assay; IMP mutant phenotype

Any process that modulates the frequency, rate or extent of cellular response to drug.

Genes annotated directly (5):
- CWR1: acts upstream of or within, IMP PMID:39611854
- ZNC1 (Znc1p): acts upstream of or within, IMP PMID:38860767
- RAP1 (DNA-binding transcription factor): acts upstream of or within, IMP PMID:40265929
- TAC1 (Tac1p): acts upstream of or within, IMP PMID:38860767
- NCB2 (negative cofactor 2 transcription regulator complex subunit): acts upstream of or within, IDA PMID:28383050

Further genes annotated to more specific terms (1):
MRR2

Identifier: GO:2001038
Parent terms: is a regulation of cellular process; is a regulation of response to drug
Regulates: regulates cellular response to xenobiotic stimulus
Child terms with annotated genes: positive regulation of cellular response to drug (1)
